Cell type: Leukemia stem cell, Undefined
Species: Homo sapiens
Database: CellMarker 2.0
Papers: Myelodysplastic syndrome progression to acute myeloid leukemia at the stem cell level. Nature medicine 2019 (PMID 30510255)
Tissue: Undefined
Condition: normal

Marker genes (3):
- CD45RA: experiment (PMID 30510255)
- IL3RA (interleukin 3 receptor subunit alpha): reported as CD123; experiment (PMID 30510255)
- IL1RAP (interleukin 1 receptor accessory protein): experiment (PMID 30510255)
